Compounds and their targets, Probes & Drugs
Organism: Homo sapiens
Each line gives the genes, then the name.

IKBKB (covalent; biochemical pActivity 5.56) -> PD167956
IKBKB (covalent; biochemical pActivity 5.57) -> PD167955
IKBKB (covalent; biochemical pActivity 5.58) -> PD167951
IKBKB (covalent; biochemical pActivity 5.58) -> PD167954
IKBKB (covalent; biochemical pActivity 5.61) -> PD167957
IKBKB (covalent; biochemical pActivity 5.77) -> PD167952
IKBKB (covalent; biochemical pActivity 5.77); KCNH2 (covalent; biochemical pActivity 5.47; cellular pActivity 5.47) -> PD135396
IKBKB (covalent; biochemical pActivity 5.82); KCNH2 (covalent; biochemical pActivity 4.26; cellular pActivity 4.26) -> PD135397
IKBKB (covalent; biochemical pActivity 5.85) -> PD137716
IKBKB (covalent; biochemical pActivity 6.05) -> PD137727
IKBKB (covalent; biochemical pActivity 6.06) -> PD167950
IKBKB (covalent; biochemical pActivity 6.08) -> PD167960
IKBKB (covalent; biochemical pActivity 6.15) -> PD167947
IKBKB (covalent; biochemical pActivity 6.15) -> PD167949
IKBKB (covalent; biochemical pActivity 6.17) -> PD167945
IKBKB (covalent; biochemical pActivity 6.22) -> PD167946
IKBKB (covalent; biochemical pActivity 6.37) -> PD167948
IKBKB (covalent; biochemical pActivity 6.47) -> PD137708
IKBKB (covalent; biochemical pActivity 6.48) -> PD137715
IKBKB (covalent; biochemical pActivity 6.6) -> PD167944
IKBKB (covalent; biochemical pActivity 6.61) -> PD167959
IKBKB (inhibitor; biochemical pActivity 7.4); CHUK (inhibitor; biochemical pActivity 4.85) -> PHA 408
IKBKB (inhibitor; biochemical pActivity 8.12; cellular pActivity 5.59) -> LP46
IKBKB (inhibitor; biochemical pActivity 8.1; cellular pActivity 6.89) -> IKK-beta inhibitor R-28
IKBKB (inhibitor; drug target) -> MLN-0415
IKBKE (inhibitor; biochemical pActivity 7.23); TBK1 (inhibitor; biochemical pActivity 7.89) -> compound II [PMID: 21329883]
IKBKE (inhibitor; biochemical pActivity 8.52); TBK1 (inhibitor; biochemical pActivity 8.0) -> SR8185
IKZF1 (biochemical pActivity 6.54); IKZF2 (biochemical pActivity 7.62) -> NKT-147
IKZF2 (biochemical pActivity 6.26) -> PD239416
IKZF2 (biochemical pActivity 6.26) -> PD239427
IKZF2 (biochemical pActivity 6.97) -> NK7-288
IKZF2 (degrader; biochemical pActivity 6.8); CRBN (binding agent; biochemical pActivity 6.89) -> DKY709
IL12RB1 (inhibitor; biochemical pActivity 11.52); IL23R (inhibitor; biochemical pActivity 11.52) -> Icotrokinra
IL15 (biochemical pActivity 4.66); IL2 (biochemical pActivity 4.64); IL15RA (biochemical pActivity 6.1; cellular pActivity 4.24) -> IL-15-IN-1
IL17A (biochemical pActivity 6.06) -> IL-17A antagonist 1
IL17A (biochemical pActivity 7.5) -> IL-17 modulator 4
IL17A (cellular pActivity 8.55) -> IL-17A inhibitor 2
IL17C (biochemical pActivity 8.85); IL17RE (biochemical pActivity 8.85) -> Lib2-1
IL1B (biochemical pActivity 9.1); NLRP3 (biochemical pActivity 8.15; cellular pActivity 9.0); KCNH2 (cellular pActivity 5.19) -> NP3-253
IL1B (inhibitor) -> TT-301
